Transcription factor: ZNF580 (zinc finger protein 580)
Species: Homo sapiens
Database: ChEA3, Enrichr query co-occurrence library
Content: the 300 genes that most often appear with the factor in gene lists submitted for enrichment analysis

Co-occurring genes (298):
EGR1, BHLHE40, NCOA3, JUNB, DDIT4, JUND, HSPB1, ITM2C, PXDN, HOOK2, ID1, PKN1, CIRBP, IER2, SMIM29, FOS, ID3, CKB, CDKN1A, DDR2, JUN, DDOST, DUSP5, CCDC106, MRPS12,
HOOK1, MLF2, CEBPB, PPDPF, HHAT, ZFP36, CIC, ZNF581, PRKCSH, ZNF579, MRPL41, CTDSP2, LMNA, LENG8, CITED2, SH3BGRL3, SOX4, DNPEP, GADD45B, PRNP, GDF15, RHOB, ACTB, PLEC, GRINA,
GPX4, ID2, VEGFA, MRTFA, FTH1, DUSP6, RGS2, ALDOA, ZFP36L1, BCL3, MDK, DHRS3, GNPDA1, HMGA1, TRIM8, TRAF3, ATP5F1D, EPN1, FSCN1, MT2A, IRS2, FBRSL1, SERPINH1, MKNK2, FASN,
NPDC1, ZFPM1, GATD3, TCEA2, CCDC85B, PKM, LRIG1, H1-10, TSC22D1, IER3, TM7SF2, BTG1, GRN, ZNF444, ZYX, GPX1, BSG, AURKB, PLPPR3, LGALS1, ATN1, NOP53, NEURL1, VEGFB, FANCA,
TXNIP, ISG15, IDUA, IRF2BP1, TLE5, LGALS3BP, SLC16A3, ZNF358, CSTB, ZFP36L2, PDPK1, RPL28, H2AX, VAMP2, H1-0, PTP4A3, IFITM3, LTBP2, TTYH3, GADD45A, PTMS, NFKBIA, LZTS2, MXI1, SCAND1,
SLC7A5, DPYSL2, CEBPD, RARA, MELTF, FOSB, PIP5K1C, BTG2, AGRN, TIMP1, ULK1, PPP1R15A, TINAGL1, CAPNS1, NAPSA, PFN1, IFI6, HCFC1R1, RABAC1, LTBP4, SMAD3, TSC22D3, VIM, ORAI3, DBN1,
GNAI2, EPHX1, KLF4, ADM, ASS1, CCN1, REXO2, IFITM2, CD151, DUSP12, MARCKSL1, HYAL1, SGK1, SREBF1, GNAS, NFIC, KLF10, GPR137, SLC1A5, NFIX, TCF7L1, ABCB1, BBC3, POLR1G, GAMT,
DDAH2, IGFBP4, AP2S1, CTSD, FADS1, ARHGDIA, SRCAP, NME3, SLC22A5, FKBP2, RPL36, FAM89B, CXCR4, KDM6B, PTMA, PTOV1, SIGIRR, IRF7, NDRG1, IRF2BPL, RXRA, FTL, NR4A2, EMP3, CTXN1,
KLF6, DNAJC4, FAAP20, ZNF524, MAZ, MYC, ZNF787, ABCA7, NPPC, PFKFB3, PLD3, BCL6, CTDSP1, UBALD1, MYADM, SSBP4, MIDN, TNFRSF12A, HES4, ISG20, SERPINB8, MAFB, SLC75A1, UBE2S, NAT14,
SF3A2, HMG20B, JUP, SLC33A2, INF2, NIBAN1, TNRC18, CCND1, NFKB2, G6PD, PIM3, PRAF2, RRM2, TMEM259, CST3, CDC25B, SNRNP70, PGAP3, CELSR1, BAD, ACOT7, CLIP2, TUBA1A, PLXNB2, EPRS1,
NR2F6, HMOX1, S100A9, TSPO, CFL1, KLF9, TGFB1, MVP, ERCC1, TRIB3, CNN2, HEXIM1, CSRP1, MXD4, TOB1, MRPS7, CDC42EP1, S100A6, ATF3, INSIG1, TMEM160, GC, TGFB1I1, LY6E, GSE1,
EFNA1, S100A10, GSK3A, YPEL3, CFD, RPS15, GPNMB, ETF1, PNPLA2, COL1A1, PGF, MTA1, CORO1A, FKBP8, MRPL13, EEF2, H1-2, PGLS, SMARCD3, TMSB10, DMPK, CRIP2, ALCAM
